Organism: Rattus norvegicus
Source: Gene Ontology annotations
Aspect: biological process
Evidence codes: ISS sequence or structural similarity

Genes annotated directly (1):
- Lep (leptin): involved in, ISS

GO term: activation of protein kinase C activity
Any process that initiates the activity of the inactive enzyme protein kinase C.
Identifier: GO:1990051
Synonyms: PKC activation; protein kinase C activation
Parent terms: is a activation of protein kinase activity
